microRNA set: oxidoreductase activity acting on the CH-CH group of donors
Species: Homo sapiens
Database: miEAA, miRPathDB GO Molecular function mature

microRNAs (2):
hsa-miR-1268a, hsa-miR-589-5p
